Relations of Homo sapiens SLC35A1 in MSigDB transcription factor motif sets, through Pathway Commons

SLC35A1 has its expression controlled by GATA4.